Compound: AC1NV2R7
Species: Homo sapiens
Database: DSigDB
Evidence: PubChem bioassay activity

Targets (5):
- GFER (growth factor, augmenter of liver regeneration)
- NLRP1 (NLR family pyrin domain containing 1)
- APLNR (apelin receptor)
- FGF22 (fibroblast growth factor 22): AbsAC1_uM 5.28 uM
- MCL1 (MCL1 apoptosis regulator, BCL2 family member)
